# GOBP_REGULATION_OF_POST_TRANSCRIPTIONAL_GENE_SILENCING

Organism: Homo sapiens
Source: MSigDB 2026.2.Hs, GO biological process

regulation of post-transcriptional gene silencing

Members (34):
ZC3H10 TRUB1 TIAL1 LINC-ROR LIN28A RIPK1 DND1 FXR1 BCDIN3D LIN28B ELOB STAT3 HOXB-AS3 ZSWIM8 TENT2 ELOC CUL4A PUM1 DDB1 PUM2 FOCAD RBX1 CUL4B DGCR8 FMR1
BMP4 ELAVL1 TGFB1 ZFP36 MAEL IL6 HNF1A DCAF12 OIP5-AS1

Exact source: GO:0060147
